Organism: Drosophila melanogaster
Source: Gene Ontology annotations
Aspect: biological process
Evidence codes: IDA direct assay; IMP mutant phenotype

Genes annotated directly (2):
- Tak1 (TGF-beta activated kinase 1): involved in, IMP PMID:16451733
- Stat92E (Signal-transducer and activator of transcription protein at 92E): involved in, IDA PMID:10764759

Further genes annotated to more specific terms (3):
pll, Traf6, tub

GO term: cellular response to lipopolysaccharide
Any process that results in a change in state or activity of a cell (in terms of movement, secretion, enzyme production, gene expression, etc.) as a result of a lipopolysaccharide stimulus; lipopolysaccharide is a major component of the cell wall of gram-negative bacteria.
Identifier: GO:0071222
Synonyms: cellular response to LPS
Parent terms: is a response to lipopolysaccharide; is a cellular response to molecule of bacterial origin; is a cellular response to lipid; is a cellular response to oxygen-containing compound
Child terms with annotated genes: lipopolysaccharide-mediated signaling pathway (3)
